Organism: Caenorhabditis elegans
Source: Alliance of Genome Resources disease annotations
Evidence codes: IEA electronic annotation

Associated genes (3):
- unc-32 (V-type proton ATPase 116 kDa subunit a 1): implicated via orthology, IEA based on ATP6V0A2 (Hsa)
- vha-5 (V-type proton ATPase 116 kDa subunit a 2): implicated via orthology, IEA based on ATP6V0A2 (Hsa)
- vha-6 (V-type proton ATPase 116 kDa subunit a 3): implicated via orthology, IEA based on ATP6V0A2 (Hsa)

Disease: wrinkly skin syndrome
A syndrome characterized by sagging or wrinkly skin, reduced skin elasticity, delayed closure of the fontanel, typically mild developmental delay, and variable other skeletal, neurological and facial features that has material basis in homozygous or compound heterozygous mutation in the ATP6V0A2 gene on chromosome 12q24.31.
Identifier: DOID:0112171
Synonyms: WSS
Parent terms: is a autosomal recessive disease; is a syndrome; is a cutis laxa
